Organism: Gallus gallus
Source: Gene Ontology annotations
Aspect: molecular function
Evidence codes: IBA biological aspect of ancestor; IEA electronic annotation

Genes annotated directly (2):
- NHEJ1 (non-homologous end joining factor 1): enables, IBA; IEA
- XRCC5 (X-ray repair cross complementing 5): enables, IEA

GO term: DNA end binding
Binding to DNA ends exposed by the creation of double-strand breaks (DSBs).
Identifier: GO:0045027
Parent terms: is a DNA binding
